2-methylcitrate dehydratase activity
Nakaseomyces glabratus CBS 138, Gene Ontology annotations

Catalysis of the reaction: (2S,3S)-2-methylcitrate = cis-2-methylaconitate + H2O.

Identifier: GO:0047547
Parent terms: is a hydro-lyase activity
Aspect: molecular function
Evidence codes: IEA electronic annotation

Genes annotated directly (1):
- CAGL0L09108g: enables, IEA
